Glaucoma, Open-Angle
Homo sapiens, DisGeNET, all sources

UMLS: C0017612
Class: Disease or Syndrome

Score 0.3 or more (12):
- MYOC (myocilin)
- OPTN (optineurin)
- WDR36 (WD repeat domain 36)
- CDKN2B-AS1 (CDKN2B and CDKN2A antisense cis and trans regulatory RNA 1)
- TMCO1 (transmembrane and coiled-coil domains 1)
- CAV2 (caveolin 2)
- ATXN2 (ataxin 2)
- TXNRD2 (thioredoxin reductase 2)
- CAV1 (caveolin 1)
- FOXC1 (forkhead box C1)
- PTGS2 (prostaglandin-endoperoxide synthase 2)
- FNDC3B (fibronectin type III domain containing 3B)

Score 0.1 to 0.3 (49):
CYP1B1 LOXL1 LMX1B CDKN2B ASB10 SIX6 ANGPT1 BNIP1 COL11A1 GMDS LMO7 LPP NEDD9 NTF4 PMM2 PTGER3 RARB DGKD MADD CADPS FARS2 CHEK2 ARHGEF12 ZFPM2 TOR1AIP1
PDE7B PLCE1 PRKAG2 ACOXL EXOC2 ANKH TMEM181 AFAP1 BICC1 FMNL2 FBXO32 SDR9C7 MPP7 PLEKHA7 ADAMTS16 THSD7A CADM2 LINC02052 C14orf39 UBA52P6 TMCO1-AS1 PKN2-AS1 PRANCR CASC20

Score below 0.1, mostly text-mined (68):
APOE, MTHFR, PLXNA2, OPA1, RPS19, MMP2, SIX1, ABO, ADRB2, BAK1, ACE, GSTM1, GSTT1, SLC6A2, TNF, OLFM2, ADRB1, AGT, AKR1B1, FAS, FASLG, BDNF, CD38, CDH1, CDKN1A,
CSF2, ELN, EPO, ESR1, ESR2, FBN1, FDXR, GJA1, GLC1C, HSPA1A, HSPA1B, HSP90AA1, HTC2, CXCL8, IL18, LAMC2, LTBP2, MMP1, MMP9, OAS3, SERPINE1, PON1, PTGFR, SHBG, PMEL,
TAP1, TAP2, TGFB2, TIMP1, TLR4, TP53, TYRP1, TP63, CPNE1, SELENBP1, NRG2, PCLAF, OPTC, TBK1, CCHCR1, DCLRE1B, EFEMP1, GLC1I
